Gene list: steroid hormone biosynthetic process
Species: Homo sapiens
Database: Harmonizome dataset GO Biological Process Annotations 2023
Link: http://amigo.geneontology.org/amigo/term/GO_0120178
Set type: biological process
Association: gene-biological process associations from curated gene annotations
Measurement: association by literature curation

Genes (20):
- HSD17B1 (hydroxysteroid 17-beta dehydrogenase 1)
- HSD3B2 (hydroxy-delta-5-steroid dehydrogenase, 3 beta- and steroid delta-isomerase 2)
- CYP19A1 (cytochrome P450 family 19 subfamily A member 1)
- SRD5A1 (steroid 5 alpha-reductase 1)
- HSD17B2 (hydroxysteroid 17-beta dehydrogenase 2)
- HSD17B6 (hydroxysteroid 17-beta dehydrogenase 6)
- CYP17A1 (cytochrome P450 family 17 subfamily A member 1)
- HSD17B7 (hydroxysteroid 17-beta dehydrogenase 7)
- MED1 (mediator complex subunit 1)
- CYP11B2 (cytochrome P450 family 11 subfamily B member 2)
- HSD17B3 (hydroxysteroid 17-beta dehydrogenase 3)
- HSD17B8 (hydroxysteroid 17-beta dehydrogenase 8)
- HSD3B1 (hydroxy-delta-5-steroid dehydrogenase, 3 beta- and steroid delta-isomerase 1)
- CYP21A2 (cytochrome P450 family 21 subfamily A member 2)
- AKR1B15 (aldo-keto reductase family 1 member B15)
- SRD5A3 (steroid 5 alpha-reductase 3)
- CYP11A1 (cytochrome P450 family 11 subfamily A member 1)
- HSD17B11 (hydroxysteroid 17-beta dehydrogenase 11)
- SRD5A2 (steroid 5 alpha-reductase 2)
- CYP11B1 (cytochrome P450 family 11 subfamily B member 1)
